Organism: Gallus gallus
Source: miRDB v6.0
Method: targets predicted by MirTarget, scored from 50 to 100; a score above 80 is most likely real

Predicted targets, score 80 to 90 (46):
- ABR (ABR activator of RhoGEF and GTPase)
- ACSL6 (acyl-CoA synthetase long-chain family member 6)
- ADGRD1 (adhesion G protein-coupled receptor D1)
- ATCAY (ATCAY, caytaxin)
- C3orf18 (C3orf18 homolog)
- CETN4 (centrin 4)
- CTDP1 (CTD phosphatase subunit 1)
- EHMT1 (euchromatic histone lysine methyltransferase 1)
- EIF4G2 (eukaryotic translation initiation factor 4 gamma 2)
- ELL2 (elongation factor for RNA polymerase II 2)
- FAM222A (family with sequence similarity 222 member A)
- FBLN7 (fibulin 7)
- FOXP1 (forkhead box P1)
- FRS2 (fibroblast growth factor receptor substrate 2)
- GDNF (glial cell derived neurotrophic factor)
- GVINP1 (GTPase, very large interferon inducible pseudogene 1)
- HECW1 (HECT, C2 and WW domain containing E3 ubiquitin protein ligase 1)
- HOMER1 (homer scaffolding protein 1)
- KIAA1958 (KIAA1958)
- LARP4B (La ribonucleoprotein domain family member 4B)
- LHX9 (LIM homeobox 9)
- LIN28B (lin-28 homolog B)
- LOC101749460 (interleukin-31 receptor subunit alpha-like)
- MFAP3 (microfibrillar associated protein 3)
- NR2C2 (nuclear receptor subfamily 2 group C member 2)
- OLFML1 (olfactomedin like 1)
- PATZ1 (POZ/BTB and AT hook containing zinc finger 1)
- PCDH17 (protocadherin 17)
- POU2AF1 (POU class 2 homeobox associating factor 1)
- RGS10 (regulator of G-protein signaling 10)
- RNF180 (ring finger protein 180)
- RNF220 (ring finger protein 220)
- ROCK2 (Rho associated coiled-coil containing protein kinase 2)
- ROR1 (receptor tyrosine kinase like orphan receptor 1)
- RPE65 (RPE65, retinoid isomerohydrolase)
- RRAGC (Ras related GTP binding C)
- SPP1 (secreted phosphoprotein 1)
- SRSF1 (serine and arginine rich splicing factor 1)
- SUMO2 (small ubiquitin-like modifier 2)
- THAP10 (THAP domain containing 10)
- TM9SF2 (transmembrane 9 superfamily member 2)
- TPRA1 (transmembrane protein adipocyte associated 1)
- TRIM2 (tripartite motif containing 2)
- VCP (valosin containing protein)
- ZBTB5 (zinc finger and BTB domain containing 5)
- ZMIZ1 (zinc finger MIZ-type containing 1)

Predicted targets, score 90 to 100 (17):
CERT1, NRXN1, XKR6, MAP6, WDR44, MSRB3, KPNA1, ADAMTS3, THSD7A, N4BP2, RNF103, PCDH9, TIAM2, CLCN1, HEATR5B, ZNF608, FAM60A

Transcript models since retired from RefSeq, score 80 or more (47):
XM_015293118, XM_015284947, XM_015278017, XM_015277237, XM_015280698, XM_015293590, XM_015281619, XM_015290967, XM_015281621, XM_015293116, XM_015284076, XM_015286134, XM_015281620, XM_015297011, XM_015288909, XM_418870, XM_015293589, XM_015281617, XM_015277635, XM_015297008, XM_015284737, XM_015299835, XM_015285272, XM_015296498, XM_015292778,
XM_015282141, XM_015290252, XM_015284077, XM_015284075, NM_001031236, XM_015288400, XM_015277634, XM_015288288, XM_015293121, XM_015300112, XM_015284736, XM_004948741, XM_015289726, XM_015288290, XM_015293588, XM_015274672, XM_015278020, XM_015283174, XM_015288520, XM_015286421, XM_015277636, XM_004949695

microRNA: gga-miR-7474-3p
